microRNA set: NONHSAG033049
Species: Homo sapiens
Database: miEAA, NPInter precursor

microRNAs (3):
- hsa-mir-181d
- hsa-mir-181c
- hsa-mir-122
